# MYH11 (myosin heavy chain 11) (part 2 of 2)

Organism: Homo sapiens
Source: GTRD 20.06
Method: at least one ChIP-seq meta-cluster of the factor in the promoter, -1000 to +100 bp from the transcription start site

Bound genes, continued:
ISLR2, ISY1, ISY1-RAB43, ITGA2B, ITGA4, ITGAE, ITGB1, ITGB1-DT, ITGB1BP1, ITGB2, ITGB3BP, ITPR2, ITPRIP, ITPRIPL2, IZUMO4, JADE1, JAG1, JDP2, JMJD1C, JMJD6, JPT1, JUP, KANSL1, KANSL1-AS1, KANSL2,
KANSL3, KAT14, KAT6A, KAT6B, KAT8, KATNBL1, KAZALD1, KAZALD1-DT, KBTBD11-OT1, KBTBD3, KCMF1, KCNAB2, KCTD15, KCTD2, KCTD21, KCTD21-AS1, KCTD5, KCTD6, KCTD9, KDM2A, KDM3A, KDM4A, KDM4B, KDM5C, KDSR,
KDSR-DT, KHDC4, KHK, KHNYN, KIAA1586, KIAA1958, KIF20B, KIF22, KIF4B, KIFC2, KIRREL3, KLF10, KLF13, KLHDC2, KLHL42, KLHL9, KLLN, KLRK1, KMT2A, KMT2C, KMT2E, KMT5B, KNL1, KNTC1, KPNA1,
KPNB1, KPNB1-DT, KRR1, KRT77, KRT8, KTN1, KTN1-AS1, KXD1, KYAT1, L2HGDH, LAGE3, LAIR1, LAMA5, LAMB2, LAMP1, LAMTOR1, LAMTOR2, LAMTOR3, LANCL2, LARP1, LARP1B, LARP1BP2, LARP4, LARP4B, LAT,
LATS2, LAX1, LCOR, LDLRAD4, LEMD2, LEMD3, LEPR, LEPROT, LETM2, LETMD1, LGALS12, LHPP, LIG3, LIMD2, LIN54, LINC-PINT, LINC00240, LINC00339, LINC00426, LINC00467, LINC00539, LINC00662, LINC00853, LINC00877, LINC00886,
LINC00926, LINC00964, LINC01089, LINC01144, LINC01215, LINC01366, LINC01409, LINC01433, LINC01547, LINC01623, LINC01635, LINC01826, LINC01929, LINC02028, LINC02321, LINC02356, LINC02377, LINC02482, LINC02608, LINC02614, LINC02762, LINC02863, LINC02870, LINC02980, LINC02987,
LINC03009, LINC03023, LINC03084, LINC03125, LINC03143, LINS1, LIPT1, LIPT2, LLGL2, LMBR1, LMCD1, LMF1, LMF2, LMNB1, LOC100421173, LOC100507562, LOC100652758, LOC100996660, LOC101927344, LOC101927588, LOC101927702, LOC101927822, LOC101929698, LOC105369167, LOC105371773,
LOC105372705, LOC105374593, LOC105375743, LOC105375903, LOC105375924, LOC107984948, LOC124900246, LOC124900256, LOC124900356, LOC124900558, LOC124902453, LOC124902629, LOC124902769, LOC124903931, LOC124904137, LOC124904154, LOC124904890, LOC124905170, LOC124906209, LOC124906379, LOC124906712, LOC388282, LOC646548, LOXL3, LPAR5,
LPCAT1, LPIN2, LRBA, LRCH3, LRFN4, LRIF1, LRP12, LRP5, LRP6, LRRC14, LRRC28, LRRC37A3, LRRC41, LRRC45, LRRC71, LRRC8A, LRRC8B, LRRC8C, LRRC8C-DT, LRRFIP2, LSG1, LSM14A, LSM5, LSM7, LSM8,
LST1, LTA4H, LTB4R, LTN1, LUC7L2, LUCAT1, LUZP1, LYL1, LYPLA1, LYRM1, LYSMD1, LYST, LZTR1, LZTS2, M1AP, MAD2L1BP, MADCAM1, MAF1, MAFG, MAGOH, MAGOH-DT, MAGOHB, MAK16, MALAT1, MAN1A2,
MAN2A2, MAN2C1, MAP1LC3B2, MAP4, MAP4K4, MAP4K5, MAP7D1, MAPK14, MAPK1IP1L, MAPK3, MAPK6, MAPK6-DT, MAPK8, MAPK8IP2, MAPKAPK5, MAPKAPK5-AS1, MAPRE2, MARCHF2, MARCHF6, MARF1, MARK4, MAST4, MASTL, MAT2A, MAT2B,
MAZ, MB, MBD2, MBD3, MBD6, MBNL1, MBOAT1, MBOAT4, MBOAT7, MCL1, MCM4, MCM7, MCM8-AS1, MCMBP, MDC1, ME3, MEAF6, MED16, MED17, MED4, MEF2A, MEF2C, MEF2D, MEGF8, MELTF,
MEPCE, METAP1D, METAP2, Metazoa_SRP, METTL23, METTL2A, METTL4, METTL6, METTL8, MEX3C, MFHAS1, MFSD11, MFSD2B, MGAT1, MGAT2, MGME1, MIA2, MIA2-AS1, MIATNB, MICAL2, MICOS10, MICOS10-DT, MIDEAS, MIEN1, MILIP,
MINCR, MIR1205, MIR1207, MIR1284, MIR1302-3, MIR142HG, MIR210, MIR210HG, MIR2113HG, MIR223HG, MIR23A, MIR27A, MIR3124, MIR3142HG, MIR3143, MIR3202-2, MIR320A, MIR378D2HG, MIR3912, MIR3936HG, MIR4435-2HG, MIR4437, MIR4470, MIR4487, MIR4505,
MIR4515, MIR4525, MIR4638, MIR4703, MIR4706, MIR4716, MIR4733, MIR4736, MIR5087, MIR5188, MIR548AL, MIR5696, MIR6090, MIR648, MIR6781, MIR6813, MIR6871, MIR7-3, MIR7-3HG, MIRLET7I, MIS18BP1, MITD1, MKNK1, MKRN2, MKS1,
MLLT3, MLST8, MLX, MLXIP, MMP24OS, MMS22L, MND1, MOB3A, MOCS3, MON1B, MORN2, MOV10L1, MPC1, MPC2, MPG, MPHOSPH9, MPLKIP, MPO, MPST, MPZ, MRE11, MRFAP1L2, MRGBP, MRGPRX2, MROH1,
MRPL1, MRPL13, MRPL19, MRPL20-AS1, MRPL3, MRPL30, MRPL34, MRPL53, MRPS15, MRPS18B, MRPS23, MRPS33, MRPS34, MRPS5, MRTFA, MRTO4, MSANTD2, MSANTD2-AS1, MSH3, MSH5, MSL2, MSTO1, MT-ND1, MT-ND4, MT-ND6,
MT-TE, MT-TH, MT-TL1, MT-TL2, MT-TP, MT-TS2, MT-TT, MTBP, MTCH1, MTCO3P12, MTDH, MTF2, MTHFD2, MTHFD2L, MTHFS, MTHFSD, MTMR2, MTMR3, MTMR4, MTND1P35, MTRFR, MTSS1, MTURN, MUS81, MX2,
MXI1, MYB, MYBBP1A, MYCBP2, MYD88, MYG1, MYH9, MYL12-AS1, MYL12A, MYL12B, MYL4, MYO19, MYO1A, MYO1G, MZB1, MZT2B, N4BP2, NAA16, NAA35, NADSYN1, NANOS3, NARF, NARF-AS2, NARS1, NARS2,
NAT1, NBN, NBPF12, NCAPD3, NCAPH2, NCBP2, NCBP2AS2, NCF4, NCKAP1L, NCOA3, NCOA6, NCOA7, NCSTN, NDC1, NDC80, NDE1, NDFIP1, NDRG4, NDST2, NDUFAF3, NDUFB10, NDUFB3, NDUFB7, NDUFC1, NDUFC2,
NDUFC2-KCTD14, NDUFS4, NDUFS7, NDUFV2, NEAT1, NECAB3, NECAP1, NEDD9, NEK11, NEK3, NEK8, NELFA, NELFB, NELFCD, NEMF, NEMP1, NEURL2, NEURL3, NF1, NFAM1, NFATC3, NFE2, NFE2L2, NFKB2, NFKBIA,
NFKBIZ, NFRKB, NFS1, NFU1, NFX1, NFYB, NGLY1, NIBAN1, NINJ2, NINJ2-AS1, NIPAL2, NIPBL, NKAPD1, NKD2, NKIRAS1, NKTR, NLE1, NLRP3, NLRX1, NMB, NME4, NOC3L, NOL7, NOP53, NOP9,
NORAD, NOTCH2NLA, NPAS4, NPAT, NPC1, NPHP3, NPHP3-AS1, NPM1, NPW, NR1H2, NR1H3, NR2C1, NR2C2, NRDC, NRF1, NRL, NRSN2-AS1, NSD2, NSD3, NSFL1C, NSMAF, NSUN3, NT5C, NT5C2, NUBPL,
NUCB2, NUCKS1, NUDCD1, NUDCD2, NUDT1, NUDT14, NUDT3, NUDT8, NUDT9, NUFIP2, NUMA1, NUP205, NUP62, NUP98, NUS1, NUSAP1, NXT1, OAF, OARD1, OAZ1, ODC1, ODF2, ODF2L, OGDH, OGG1,
OGT, OIP5, OPA1, OPRL1, ORAI1, ORAI3, OSBPL5, OSM, OST4, OSTM1, OTOP2, OTUB1, OVOL1-AS1, P2RX4, P2RX5, P2RX5-TAX1BP3, P2RY2, P2RY6, P3H3, PABPC1, PABPN1, PACC1, PACS1, PAFAH2, PAG1,
PAGR1, PAIP1, PAK1, PALS1, PAN3, PANK2, PANX2, PAPOLA, PAQR3, PARAIL, PARK7, PARP2, PARVG, PATZ1, PAXIP1, PAXIP1-DT, PBRM1, PCBD2, PCBP2, PCCB, PCED1A, PCED1B, PCGF3, PCLAF, PCMTD1,
PCMTD2, PCNT, PCYOX1, PDAP1, PDCD2, PDCD6IPP2, PDE6D, PDGFC, PDHB, PDIA6, PDK1, PDP1, PDXK, PDZD8, PEAK1, PEBP4, PEDS1, PEDS1-UBE2V1, PER2, PET117, PEX2, PEX3, PFDN4, PGAP2, PGBD2,
PGK1, PGM2L1, PHB2, PHC2, PHETA1, PHF1, PHF10, PHF11, PHF20, PHF20L1, PHF21A, PHF8, PHIP, PHLPP1, PHOSPHO1, PHTF1, PI16, PI4KA, PIF1, PIGC, PIGG, PIGK, PIGO, PIGO-AS1, PIGP,
PIGQ, PIGT, PIGU, PIGV, PIGW, PIH1D2, PIK3R1, PIK3R3, PIM1, PINX1, PIP4K2B, PKD1P6, PKIG, PKM, PKN2, PKNOX1, PKP4, PLAAT5, PLAGL1, PLCD3, PLCG1, PLD3, PLEK, PLEKHF2, PLEKHJ1,
PLEKHM2, PLGRKT, PLIN2, PLK4, PLPBP, PLPP5, PLXDC1, PMAIP1, PMF1, PMF1-BGLAP, PMP22, PMPCB, PMVK, PNMT, PNN, PNRC1, PNRC2, POFUT3, POGK, POLD3, POLD4, POLE2, POLG, POLG-DT, POLG2,
POLR1F, POLR2C, POLR2D, POLR2J3-UPK3BL2, POLR2J4, POLR2K, POLR2L, POLR3B, POLR3D, POMP, POR, POU2F2, PPAT, PPCDC, PPFIA1, PPFIA3, PPIB, PPM1A, PPM1B, PPM1H, PPM1L, PPM1M, PPME1, PPP1CA, PPP1CB,
PPP1R10, PPP1R11, PPP1R15B, PPP1R16B, PPP1R8, PPP2CA, PPP2CB, PPP2R1A, PPP2R5B, PPP2R5C, PPP3CC, PPP4R3B, PPP4R3B-DT, PPP6R1, PPP6R3, PRDM10, PRDM10-DT, PRDM11, PRDM2, PRDX2, PRELID1, PREX1, PRH1, PRH1-PRR4, PRKAA1,
PRKAB1, PRKAB2, PRKAG1, PRKCH, PRKCI, PRKDC, PRMT1, PRMT2IP, PRMT5, PRMT5-DT, PRNP, PRORSD1P, PROSER2-AS1, PRPF40A, PRPSAP1, PRR11, PRR14, PRR14L, PRR4, PRR5, PRR5L, PRR9, PRSS27, PRSS57, PRUNE2,
PRXL2B, PSD3, PSMA3-AS1, PSMC2, PSMC5, PSMC6, PSMD3, PSMD5, PSME3, PSMF1, PSMG1, PSMG4, PSPH, PSTK, PSTPIP1, PTBP1, PTBP3, PTEN, PTGES3, PTGFRN, PTGR3, PTH2R, PTK2, PTK6, PTMA,
PTOV1, PTOV1-AS1, PTP4A2, PTPN11, PTPN22, PTPN7, PTPN9, PTPRC, PTPRO, PTTG1IP, PUM1, PUM2, PUM3, PURA, PURB, PUS7L, PXK, PXMP4, PXN-AS1, PXYLP1, PYCR3, PYM1, PYROXD1, QARS1, QDPR,
QKI, QSER1, RAB11A, RAB11B, RAB11B-AS1, RAB11FIP1, RAB24, RAB30, RAB30-DT, RAB37, RAB3C, RAB40C, RAB4B, RAB6A, RAB7A, RABEPK, RABGAP1L-DT, RABGGTA, RACGAP1, RAD17, RAD51C, RAD51D, RAD9A, RAD9B, RAE1,
RANBP1, RANBP9, RANGAP1, RAP1B, RARA, RASGRP2, RASSF1, RASSF5, RAVER2, RB1, RB1-DT, RB1CC1, RBBP4, RBBP6, RBCK1, RBFA, RBIS, RBM14, RBM14-RBM4, RBM15, RBM15-AS1, RBM28, RBM33, RBM33-DT, RBM39,
RBM4, RBM45, RBM4B, RBM6, RBM7, RBPMS, RBPMS-AS1, RBSN, RCBTB2, RCC1L, RCC2, RCHY1, RCN1, RCOR3, RD3, RDH10, REPIN1, REPS1, RERE, REST, REV3L, REX1BD, REXO1, RFC1, RFC2,
RFESD, RFFL, RFX2, RFX2-AS1, RFX3, RFX5, RFX5-AS1, RFX7, RFX8, RGS14, RGS18, RGS19, RGS20, RGS6, RHBDD3, RHBDF1, RHEB, RHEX, RHOBTB2, RHOF, RHOG, RHOH, RHOT2, RICTOR, RIF1,
RILPL2, RIMOC1, RIN1, RIN3, RIOK3, RIPK1, RITA1, RMDN3, RMP24, RN7SKP168, RN7SKP192, RN7SL1, RN7SL160P, RN7SL371P, RN7SL521P, RN7SL555P, RN7SL615P, RNA5SP146, RNA5SP155, RNA5SP283, RNASEH2A, RNASEH2C, RNF103, RNF103-CHMP3, RNF121,
RNF125, RNF13, RNF130, RNF135, RNF149, RNF170, RNF187, RNF19A, RNF2, RNF227, RNF26, RNF38, RNF44, RNF6, RNH1, RNU1-19P, RNU12, RNU4-1, RNU4-2, RNU5B-1, RNU5E-1, RNU5E-6P, RNU6-1, RNU6-169P, RNU6-653P,
RNU6-696P, RNU6-9, RNVU1-4, RNY1, RNY3P11, RO60, ROBO3, ROMO1, RP9, RPAP2, RPF1, RPL10A, RPL11, RPL15, RPL17, RPL17-C18orf32, RPL17P41, RPL18A, RPL23AP65, RPL24, RPL27, RPL3, RPL34P23, RPL35A, RPL36,
RPL36A, RPL36A-HNRNPH2, RPL36AL, RPL37, RPL4, RPL6, RPL6P25, RPL7, RPL7L1, RPL9P17, RPLP0, RPLP2P4, RPN2, RPP14, RPP21, RPP25L, RPPH1, RPRD1A, RPS14, RPS15, RPS15AP1, RPS15AP29, RPS18, RPS20, RPS24,
RPS25, RPS26, RPS27, RPS29, RPS3, RPS4XP16, RPS6, RPS6KA1, RPS6KB2, RPS8, RRBP1, RRM2, RRM2B, RRP15, RRP1B, RRP7A, RRS1, RRS1-DT, RSAD1, RSAD2, RSRC2, RTP3, RTTN, RUBCN, RUSF1,
RUSF1-DT, S100A6, S100Z, SAAL1, SACK1D, SACM1L, SAMD13, SAMHD1, SAMSN1, SANBR, SARAF, SART3, SAXO5, SBNO1, SBNO1-AS1, SCAF8, SCAMP1, SCAMP1-AS1, SCARB2, SCARF2, SCARNA16, SCARNA17, SCD, SCFD1, SCFD2,
SCMH1, SCMH1-DT, SCN1B, SCO2, SCRIB, SCYL1, SDCBP2-AS1, SDCCAG8, SDE2, SDF4, SDHAP1, SDHAP2, SEC14L1, SEC14L2, SEC22B, SEC22C, SEC23B, SEC24B, SEC24C, SEC31A, SEC61A2, SEH1L, SELENOW, SEMA4G, SENCR,
SEPSECS, SEPTIN11, SEPTIN7, SEPTIN7-DT, SERBP1, SERINC3, SERINC4, SERP1, SERPINB1, SERPINB9, SERTAD2, SESN1, SESN3, SETD1A, SETD1B, SETD5, SF3A2, SF3A3, SF3B2, SF3B3, SFPQ, SFSWAP, SFT2D2, SFTA2, SGK3,
SGTA, SH2D2A, SH2D6, SH3BP5L, SH3GL1, SH3GLB1, SH3GLB2, SHARPIN, SHCBP1, SHISA5, SHLD1, SHLD2, SIAE, SIGIRR, SIGLEC10, SIGLEC6, SIGLECL1, SIK3, SIKE1, SIN3B, SIPA1L1, SIRPB1, SIRPB3P, SIRT1, SIRT6,
SIVA1, SKA2, SKIDA1, SLA, SLBP, SLC12A6, SLC16A1, SLC17A5, SLC17A9, SLC1A4, SLC1A5, SLC20A2, SLC22A16, SLC22A23, SLC22A5, SLC25A12, SLC25A37, SLC25A40, SLC25A44, SLC26A2, SLC27A2, SLC27A5, SLC29A1, SLC29A2, SLC2A12,
SLC2A13, SLC2A5, SLC2A9, SLC30A6, SLC30A6-DT, SLC33A2, SLC35B2, SLC35F2, SLC35F5, SLC38A10, SLC39A10, SLC39A13, SLC39A3, SLC39A4, SLC39A9, SLC45A4, SLC48A1, SLC4A1AP, SLC50A1, SLC61A1, SLC9A1, SLC9D1, SLIRP-OT1, SLTM, SLX9,
SMAD1, SMAD2, SMAD3, SMARCB1, SMARCD1, SMARCD2, SMARCE1, SMC3, SMG1P1, SMG1P3, SMG7, SMG7-AS1, SMIM12, SMIM19, SMIM35, SMPD4, SMURF2, SNAI1, SNAP29, SNF8, SNHG11, SNHG16, SNHG17, SNHG20, SNHG8,
SNORA13, SNORA24, SNORA73A, SNORD118, SNORD12C, SNORD13, SNORD15A, SNORD1C, SNORD3J, SNORD43, SNORD46, SNORD54, SNORD55, SNORD58A, SNORD58B, SNORD84, SNRNP40, SNRPB, SNRPD1, SNRPE, SNRPF, SNRPF-DT, SNX1, SNX10-AS1, SNX12,
SNX14, SNX25, SNX5, SON, SORL1, SOS1, SOX12, SOX6, SP1, SP3, SPA17, SPAG1, SPAG8, SPAG9, SPART, SPART-AS1, SPATA13-AS1, SPATC1, SPG11, SPHK1, SPI1, SPIDR, SPINK4, SPNS3, SPRED2,
SPRY1, SPRYD7, SRBD1, SRCAP, SRCIN1, SREK1, SRRM2, SRRT, SRSF1, SRSF2, SRSF3, SRSF5, SRSF7, SRXN1, SSB, SSBP2, SSBP4, SSH1, SSH2, SSR3, ST20, ST3GAL3, ST3GAL4, ST3GAL5, ST7L,
ST8SIA1, STAG1-DT, STAG3L3, STAG3L5P, STARD10, STAT3, STAT4-AS1, STAU2, STEEP1, STK17B, STK24, STK4, STK4-DT, STMP1, STRADA, STRAP, STRIP1, STRN4, STT3A, STT3A-AS1, STT3B, STX18, STX18-AS1, SUCLG2-DT, SUCO,
SUGCT, SUGT1, SUGT1-DT, SUGT1P1, SULT2B1, SUMO2, SUMO3, SUPT3H, SUPT7L, SURF6, SUSD6, SYAP1, SYCP2, SYN1, SYN3, SYNGR1, SYNRG, SYS1, SYS1-DBNDD2, SYT7, SYTL2, TACC1, TAF12, TAF1B, TAF1D,
TAF2, TAF4, TAF8, TAF9, TAFA2, TAGLN2, TAMM41, TANK, TAOK2, TARS3, TASOR2, TATDN2, TAX1BP3, TBC1D1, TBC1D10A, TBC1D14, TBC1D17, TBC1D24, TBC1D5, TBCC, TBCD, TBCEL, TBKBP1, TBL1X, TBL2,
TBL3, TBPL1, TBR1, TBX10, TBX6, TCAIM, TCEA2, TCF25, TCF3, TCF4, TCF7L2, TCFL5, TCOF1, TCP11L2, TCTN3, TDG, TDRD3, TEC, TEFM, TEN1-CDK3, TENT2, TESMIN, TEX10, TEX14, TEX22,
TEX9, TFAP2E-AS1, TFB1M, TFEB, TFRC, TGDS, TGFBRAP1, TGIF2, TGIF2-RAB5IF, TGS1, THAP1, THAP3, THAP6, THAP8, THAP9, THAP9-AS1, THBS3-AS1, THG1L, THTPA, THUMPD1, THUMPD3-AS1, TIA1, TIAL1, TIGAR, TIGD2,
TIGD5, TIMM17A, TIMM21, TIMMDC1, TIPARP, TIPE1, TIRAP, TK2, TLCD1, TLE5, TLK2, TLL2, TLNRD1, TM2D1, TM2D3, TM7SF3, TM9SF4, TMBIM1, TMBIM4, TMCC2, TMCO1, TMED5, TMEM106B, TMEM116, TMEM117,
TMEM123, TMEM123-DT, TMEM126A, TMEM126B, TMEM128, TMEM134, TMEM167B, TMEM175, TMEM186, TMEM219, TMEM222, TMEM260, TMEM35B, TMEM39B, TMEM62, TMEM64, TMEM68, TMSB4Y, TMUB2, TNFAIP3, TNFRSF10D, TNFSF14, TNIP1, TNPO3, TNRC18,
TNRC6A, TNRC6B, TNRC6C, TOB1, TOB1-AS1, TOLLIP, TOLLIP-DT, TOMM20, TOMM22, TOMM40L, TOP1, TOP1MT, TOP6BL, TOR1AIP1, TOX-DT, TP53BP2, TP53I11, TPD52L2, TPI1, TPI1P2, TPM1, TPRKB, TPTE2-AS1, TRAF3IP2-AS1, TRAK1,
TRAM2, TRAM2-AS1, TRAPPC12, TRAPPC2, TRAPPC3, TRAPPC4, TRAPPC8, TRAV20, TRBV27, TRDMT1, TRIB1, TRIB3, TRIM24, TRIM41, TRIM52, TRIM65, TRIP10, TRIP11, TRIP4, TRIR, TRMT2A, TRPC4AP, TRUB1, TSC22D2, TSFM,
TSGA10, TSLIG1, TSN, TSNARE1, TSNAX, TSNAX-DISC1, TSNAX-DT, TSPAN4, TSR2, TST, TSTD3, TTC38, TTC7A, TTC9C, TTF1, TTF2, TTI2, TTL, TTPAL, TTYH3, TUBGCP2, TUBGCP3, TWF1, TXLNA, TXN2,
TXNDC12, TXNL1, TXNL4A, TXNRD1, TXNRD2, U2AF2, UBA5, UBA7, UBASH3B, UBC, UBE2B, UBE2C, UBE2D2, UBE2D3, UBE2H, UBE2L5, UBE2N, UBE2R2, UBE2V1, UBE2Z, UBE4B, UBIAD1, UBOX5, UBQLN4, UBR3,
UBTF, UBXN2A, UBXN4, UBXN7, UCHL5, UCKL1, UIMC1, ULBP1, ULK3, ULK4, UNC93B1, UPF1, UPF3A, UQCC1, UQCC2, UQCC6, UQCRH, URM1, USB1, USF1, USH1G, USP1, USP12, USP13, USP15,
USP16, USP20, USP28, USP32, USP34, USP34-DT, USP35, USP36, USP4, USP47, USP48, USP50, USP54, USP6NL, USP9X, UTP11, UTRN, VAC14, VAMP1, VANGL1, VARS1, VARS2, VASP, VAV3, VAV3-AS1,
VCL, VCP, VDAC2, VDAC3, VEGFA, VEZF1, VIM, VIPR1, VIRMA, VKORC1L1, VPS11, VPS13B-DT, VPS16, VPS25, VPS26A, VPS26B, VPS26C, VPS29, VPS36, VPS37D, VPS52, VPS54, VRK2, VTA1, WARS2,
WARS2-AS1, WASF2, WASF3, WASHC3, WASL, WASL-DT, WBP1, WBP4, WDCP, WDFY4, WDR1, WDR11, WDR11-DT, WDR36, WDR37, WDR43, WDR45B, WDR47, WDR62, WDR70, WDR77, WNT10A, WNT2B, WRNIP1, WT1,
WT1-AS, XNDC1N, XRCC5, XXYLT1, YBX1, YBX3, YIF1B, YJU2B, YLPM1, YME1L1, YPEL1, YTHDC1, YTHDF3, YWHAB, YWHAQ, YWHAZ, YY1, Y_RNA, Z93241.1, Z98752.4, Z99774.1, ZBED4, ZBTB10, ZBTB16, ZBTB21,
ZBTB35, ZBTB44, ZBTB44-DT, ZBTB7A, ZBTB7C, ZC3HAV1, ZCCHC17, ZCCHC2, ZCCHC7, ZCWPW1, ZDHHC24, ZDHHC8BP, ZEB1, ZEB1-AS1, ZEB2, ZEB2-AS1, ZER1, ZFAND2A, ZFAND2A-DT, ZFAND3, ZFAS1, ZFHX2, ZFP36L2, ZFP69B, ZFTRAF1,
ZFX, ZFX-AS1, ZGPAT, ZHX3, ZKSCAN1, ZKSCAN2, ZKSCAN2-DT, ZMAT3, ZMYM2, ZMYM4, ZMYM6, ZMYND8, ZNF107, ZNF121, ZNF143, ZNF143-AS1, ZNF200, ZNF213, ZNF213-AS1, ZNF217, ZNF22-AS1, ZNF236, ZNF236-DT, ZNF24, ZNF271P,
ZNF274, ZNF276, ZNF277, ZNF282, ZNF3, ZNF324, ZNF333, ZNF334, ZNF335, ZNF34, ZNF362, ZNF384, ZNF385A, ZNF395, ZNF397, ZNF407, ZNF407-AS1, ZNF41, ZNF414, ZNF425, ZNF428, ZNF433-AS1, ZNF507, ZNF511, ZNF511-PRAP1,
ZNF516, ZNF516-DT, ZNF518A, ZNF521, ZNF524, ZNF526, ZNF527, ZNF564, ZNF57, ZNF574, ZNF593, ZNF598, ZNF609, ZNF629, ZNF639, ZNF646, ZNF652, ZNF652-AS1, ZNF668, ZNF672, ZNF687, ZNF687-AS1, ZNF692, ZNF692-DT, ZNF7,
ZNF704, ZNF706, ZNF710, ZNF721, ZNF736, ZNF740, ZNF746, ZNF747, ZNF747-DT, ZNF76, ZNF773, ZNF775, ZNF839, ZNF91, ZNFX1, ZNHIT6, ZNRF2, ZPR1, ZSCAN26, ZSCAN30, ZSCAN31, ZSWIM1, ZSWIM6, ZW10, ZWILCH,
ZYG11B, ZYX
